Organism: Homo sapiens
Source: TransmiR v3, ChIP-seq

Level 1: binding at a predicted promoter (95):
hsa-mir-7854, hsa-mir-1179, hsa-mir-6721, hsa-mir-29b-2, hsa-mir-5700, hsa-mir-3921, hsa-mir-8089, hsa-mir-3198-2, hsa-mir-1302-10, hsa-mir-6077, hsa-mir-3143, hsa-mir-4671, hsa-mir-3648-2, hsa-mir-4737, hsa-mir-3926-1, hsa-mir-3156-3, hsa-mir-133a-2, hsa-mir-3648-1, hsa-mir-4442, hsa-mir-6883, hsa-mir-3185, hsa-mir-6073, hsa-mir-10401, hsa-mir-568, hsa-mir-30e,
hsa-mir-7-2, hsa-mir-4738, hsa-mir-640, hsa-mir-339, hsa-mir-29c, hsa-mir-548ax, hsa-mir-1-1, hsa-mir-197, hsa-mir-10522, hsa-mir-5706, hsa-mir-1302-3, hsa-mir-10398, hsa-mir-2682, hsa-mir-10394, hsa-mir-4508, hsa-mir-629, hsa-mir-934, hsa-mir-7978, hsa-mir-4677, hsa-mir-8063, hsa-mir-6798, hsa-mir-4746, hsa-mir-8075, hsa-mir-5590, hsa-mir-4429,
hsa-mir-7-3, hsa-mir-4524a, hsa-mir-6877, hsa-mir-8083, hsa-mir-2276, hsa-mir-6810, hsa-mir-5693, hsa-mir-4520-1, hsa-mir-6724-1, hsa-mir-6724-3, hsa-mir-3184, hsa-mir-10393, hsa-mir-5093, hsa-mir-4999, hsa-mir-6754, hsa-mir-1302-1, hsa-mir-508, hsa-mir-6529, hsa-mir-330, hsa-mir-30c-1, hsa-mir-5087, hsa-mir-663a, hsa-mir-6737, hsa-mir-6504, hsa-mir-11401,
hsa-mir-12136, hsa-mir-10397, hsa-mir-7154, hsa-mir-219a-1, hsa-mir-564, hsa-mir-7705, hsa-mir-4754, hsa-mir-5571, hsa-mir-137, hsa-mir-659, hsa-mir-10396a, hsa-mir-639, hsa-mir-5688, hsa-mir-6784, hsa-mir-615, hsa-mir-8065, hsa-mir-641, hsa-mir-1244-1, hsa-mir-3909, hsa-mir-6859-2

Level 2: binding at a promoter supported by high-throughput data (175):
hsa-mir-103a-2 hsa-mir-6514 hsa-mir-6750 hsa-mir-6762 hsa-mir-612 hsa-mir-6793 hsa-mir-3607 hsa-mir-6739 hsa-mir-580 hsa-mir-6783 hsa-mir-6799 hsa-mir-4639 hsa-mir-5089 hsa-mir-4525 hsa-mir-6728 hsa-mir-423 hsa-mir-761 hsa-mir-4666a hsa-mir-20a hsa-mir-106b hsa-mir-3162 hsa-mir-101-2 hsa-mir-1292 hsa-mir-4753 hsa-mir-4441
hsa-mir-6859-3 hsa-mir-6125 hsa-mir-630 hsa-mir-767 hsa-mir-1304 hsa-mir-6735 hsa-mir-3677 hsa-mir-581 hsa-mir-609 hsa-mir-593 hsa-mir-6806 hsa-mir-8086 hsa-mir-6851 hsa-mir-769 hsa-mir-22 hsa-mir-6729 hsa-mir-1290 hsa-mir-6133 hsa-mir-6079 hsa-mir-4709 hsa-mir-105-1 hsa-mir-1306 hsa-mir-4440 hsa-mir-6515 hsa-mir-6749
hsa-mir-128-1 hsa-mir-5697 hsa-mir-126 hsa-mir-5582 hsa-mir-3917 hsa-let-7a-1 hsa-mir-1236 hsa-mir-148b hsa-mir-4749 hsa-mir-93 hsa-mir-638 hsa-mir-454 hsa-mir-4479 hsa-mir-1537 hsa-mir-658 hsa-mir-4695 hsa-mir-7113 hsa-mir-1276 hsa-mir-320a hsa-mir-6741 hsa-mir-6833 hsa-mir-5088 hsa-mir-4312 hsa-mir-4517 hsa-mir-5094
hsa-mir-1285-1 hsa-mir-6751 hsa-mir-2467 hsa-mir-4651 hsa-mir-4258 hsa-mir-3618 hsa-mir-1273d hsa-mir-6873 hsa-mir-6884 hsa-mir-636 hsa-mir-6501 hsa-mir-103a-1 hsa-mir-6834 hsa-mir-6801 hsa-mir-19b-1 hsa-mir-3652 hsa-mir-18a hsa-mir-3173 hsa-mir-8055 hsa-mir-4721 hsa-mir-21 hsa-mir-3916 hsa-mir-6816 hsa-mir-4727 hsa-mir-942
hsa-mir-6844 hsa-mir-6878 hsa-mir-7-1 hsa-mir-647 hsa-mir-105-2 hsa-mir-7106 hsa-mir-6800 hsa-mir-6850 hsa-mir-4459 hsa-mir-6786 hsa-mir-4663 hsa-mir-4729 hsa-mir-635 hsa-mir-4723 hsa-mir-4461 hsa-mir-301a hsa-mir-5091 hsa-let-7d hsa-let-7f-1 hsa-mir-5009 hsa-mir-301b hsa-mir-7111 hsa-mir-3181 hsa-mir-4748 hsa-mir-6835
hsa-mir-92a-1 hsa-mir-6512 hsa-mir-6862-1 hsa-mir-4485 hsa-mir-4691 hsa-mir-130b hsa-mir-3655 hsa-mir-922 hsa-mir-637 hsa-mir-3654 hsa-mir-555 hsa-mir-6839 hsa-mir-17 hsa-mir-940 hsa-mir-548bb hsa-mir-4690 hsa-mir-4796 hsa-mir-1914 hsa-mir-6785 hsa-mir-4750 hsa-mir-6769a hsa-mir-6832 hsa-mir-4793 hsa-mir-3940 hsa-mir-3115
hsa-mir-6766 hsa-mir-4745 hsa-mir-3651 hsa-mir-6791 hsa-mir-4646 hsa-mir-589 hsa-mir-4644 hsa-mir-25 hsa-mir-6767 hsa-mir-571 hsa-mir-3163 hsa-mir-4659a hsa-mir-3611 hsa-mir-4511 hsa-mir-6755 hsa-mir-1248 hsa-mir-648 hsa-mir-19a hsa-mir-185 hsa-mir-4781 hsa-mir-6819 hsa-mir-6840 hsa-mir-1291 hsa-mir-3153 hsa-mir-6812

Transcription factor: MBD2 (methyl-CpG binding domain protein 2)
